Panel: Prepair 1000+ (part 5 of 6)
Species: Homo sapiens
Database: PanelApp Australia gene panels (green: diagnostic grade; amber: borderline; red: low evidence)
Description: This panel was originally developed as part of the Australian Reproductive Genetic Carrier Screening Research Project, also known as Mackenzie’s Mission (Kirk et al 2020; PMID: 32678339). It has been further revised by Victorian Clinical Genetics Services based on research findings and experience of the clinical and laboratory teams. Genes included are associated with conditions that have an onset in childhood, are able to be screened using existing technology, have a severe impact on the affected individual, and have limited and/or burdensome treatment. Genes associated with treatable conditions are only included if the conditions are not covered by newborn screening in Australia. Please note only Green genes are analysed and reported.
Parent terms: is a Screening

Genes on the panel, continued:
- DDC: green, (biallelic; Aromatic L-amino acid decarboxylase deficiency 608643; Aromatic L-amino acid decarboxylase deficiency (MIM#608643))
- ASPA: green, (biallelic; Canavan disease, 271900 (3)) PMID:22750302 PMID:20301412
- DDX11: green, (biallelic; Warsaw breakage syndrome, MIM#613398) PMID:30216658
- P3H1: green, (biallelic; Osteogenesis imperfecta, type VIII, MIM#610915) PMID:17277775 PMID:19088120
- ANKS6: green, (biallelic; Nephronophthisis 16 MIM#615382) PMID:31678577 PMID:23793029
- DCAF17: green, (biallelic; Woodhouse-Sakati syndrome MIM#241080) PMID:28542792 PMID:38320940
- COL4A4: green, (biallelic; Alport syndrome, autosomal recessive, 203780 (3)) PMID:20301386
- NGLY1: green, (biallelic; Congenital disorder of deglycosylation, 615273 (3)) PMID:24651605 PMID:27388694
- FH: green, (biallelic; Fumarase deficiency, MIM# 606812) PMID:8200987 PMID:20549362
- NDP: green, (x-linked; Norrie disease, MIM#310600) PMID:23444378 PMID:8268931
- HINT1: green, (biallelic; Neuromyotonia and axonal neuropathy, autosomal recessive, MIM#137200)
- LRP5: green, (biallelic; Exudative vitreoretinopathy 4 MIM#601813; Osteoporosis-pseudoglioma syndrome MIM#259770) PMID:9056564 PMID:9831343
- RFXAP: green, (biallelic; MHC class II deficiency 4 MIM#620817) PMID:9118943 PMID:32875002
- CFAP418: green, (biallelic; Cone-rod dystrophy 16, Retinitis pigmentosa 64 MIM#614500) PMID:22177090 PMID:25113443
- PIEZO2: green, (biallelic; Arthrogryposis, distal, with impaired proprioception and touch, MIM#617146) PMID:27653382 PMID:27843126
- MTMR2: green, (biallelic; Charcot-Marie-Tooth disease, type 4B1, MIM#601382)
- KLHL41 (kelch like family member 41): green, (biallelic; Nemaline myopathy 9, 615731 (3)) PMID:24268659 PMID:24268659
- MCPH1: green, (biallelic; Microcephaly 1, primary, autosomal recessive, MIM#251200) PMID:20978018 PMID:30351297
- UROS (uroporphyrinogen III synthase): green, (biallelic; Porphyria, congenital erythropoietic MIM#263700, cutaneous porphyria MONDO:0009902) PMID:30685241 PMID:24027798
- NAXE: green, (biallelic; Encephalopathy, progressive, early-onset, with brain edema and/or leukoencephalopathy, MIM #617186) PMID:27122014 PMID:27616477
- ARV1 (ARV1 fatty acid homeostasis modulator): green, (biallelic; Epileptic encephalopathy, early infantile, 38, 617020 (3), Autosomal recessive)
- ATM: green, (biallelic; Ataxia-telangiectasia, 208900 (3))
- VIPAS39: green, (biallelic; Arthrogryposis, renal dysfunction, and cholestasis 2, 613404 (3)) PMID:20190753 PMID:35151346
- VPS37A: red, (biallelic; Spastic paraplegia 53, autosomal recessive, 614898 (3)) PMID:22717650 PMID:29473047
- RLIM: green, (x-linked; Tonne-Kalscheuer syndrome MIM#300978)
- RFX6: green, (biallelic; Mitchell-Riley syndrome, MIM# 615710)
- PNPLA6: green, (biallelic; Boucher-Neuhauser syndrome MIM#215470; Oliver-McFarlane syndrome MIM#275400) PMID:38735647 PMID:25480986
- GORAB: green, (biallelic; Geroderma osteodysplasticum, MIM#231070; MONDO:0009271) PMID:19681135 PMID:9018419
- CIB2: red, (biallelic; Deafness, autosomal recessive 48	MIM#609439) PMID:29112224
- RAB27A (RAB27A, member RAS oncogene family): green, (biallelic; Griscelli syndrome, type 2, MIM# 607624) PMID:32374962 PMID:32107531
- SGO1: red, (biallelic; Chronic atrial and intestinal dysrhythmia, 616201 (3)) PMID:25282101
- KCNJ10: green, (biallelic; SESAME syndrome, MIM# 612780; EAST syndrome, MONDO:0013005) PMID:19289823 PMID:19420365
- SLC13A5: green, (biallelic; Developmental and epileptic encephalopathy 25, with amelogenesis imperfecta MIM#615905) PMID:24995870 PMID:26384929
- STIM1: green, (biallelic; Immunodeficiency 10, 612783 (3)) PMID:31448844 PMID:20876309
- ARSA: green, (biallelic; Metachromatic leukodystrophy, 250100 (3)) PMID:25987178 PMID:23348427
- SLC25A22: green, (biallelic; Epileptic encephalopathy, early infantile, 3, MIM#609304) PMID:15592994 PMID:19780765
- SCYL1: green, (biallelic; Spinocerebellar ataxia, autosomal recessive 21, MIM#616719)
- SLC29A3: green, (biallelic; Histiocytosis-lymphadenopathy plus syndrome MIM#602782) PMID:20619369 PMID:34657628
- SPATA7: green, (biallelic; Leber congenital amaurosis 3, MIM #604232; Retinitis pigmentosa 94, variable age at onset, autosomal recessive, MIM #604232) PMID:31908400 PMID:32799588
- MED12: green, (x-linked; MED12-related intellectual disability syndrome, MONDO:0100000) PMID:33244166 PMID:32174975
- TRNT1: green, (biallelic; Sideroblastic anemia with B-cell immunodeficiency, periodic fevers, and developmental delay, MIM #616084) PMID:25193871 PMID:23553769
- ITPR1: green, (biallelic; Gillespie syndrome, MIM#206700) PMID:27108797 PMID:31340402
- RARB: amber, (biallelic; Microphthalmia, syndromic 12 MIM#615524) PMID:30880327 PMID:30281527
- CCDC88C: green, (biallelic; Hydrocephalus, congenital, 1 MIM#236600) PMID:34092257 PMID:29341397
- ACSF3: red, (biallelic; Combined malonic and methylmalonic aciduria, MIM#614265) PMID:30740739
- NUP62: red, (biallelic; Striatonigral degeneration, infantile - MIM#271930) PMID:16786527
- CARD9: red, (biallelic; Immunodeficiency 103, susceptibility to fungal infection, MIM# 212050) PMID:30136218
- VPS13B: green, (biallelic; Cohen syndrome, MIM# 216550) PMID:37692084 PMID:19533689
- TUBGCP6: green, (biallelic; Microcephaly and chorioretinopathy, autosomal recessive, 1, MIM #251270) PMID:25344692 PMID:22279524
- NYX: green, (x-linked; Night blindness, congenital stationary (complete), 1A, X-linked MIM310500) PMID:11062471 PMID:11062472
- RXYLT1: green, (biallelic; Muscular dystrophy-dystroglycanopathy (congenital with brain and eye anomalies), type A, 10, 615041 (3)) PMID:23519211 PMID:23217329
- PKHD1: green, (biallelic; Polycystic kidney disease 4, with or without hepatic disease MIM#263200) PMID:28375157 PMID:21945273
- BSCL2: green, (biallelic; Encephalopathy, progressive, with or without lipodystrophy (MIM#615924); Lipodystrophy, congenital generalized, type 2 (MIM#269700)) PMID:23564749 PMID:23659685
- ATOH7: green, (biallelic; Persistent hyperplastic primary vitreous, autosomal recessive, 221900 (3)) PMID:22068589 PMID:22645276
- CLP1: green, (biallelic; Pontocerebellar hypoplasia, type 10, 615803 (3)) PMID:24766809 PMID:24766810
- ELP1: green, (biallelic; Dysautonomia, familial MIM#223900; Hereditary sensory and autonomic neuropathy type III (HSAN3)) PMID:11179021 PMID:4322121
- DKC1: green, (x-linked; Dyskeratosis congenita, X-linked MIM#305000) PMID:20301779
- RTEL1 (regulator of telomere elongation helicase 1): green, (biallelic; Dyskeratosis congenita, autosomal recessive 5, MIM#615190) PMID:23453664
- SH3TC2: green, (biallelic; Charcot-Marie-Tooth disease, type 4C, MIM#601596)
- SETX: green, (biallelic; Spinocerebellar ataxia, autosomal recessive, with axonal neuropathy 2 (MIM#606002)) PMID:23129421
- NPHS2: green, (biallelic; Nephrotic syndrome, type 2 MIM#600995) PMID:32467597 PMID:30260545
- PGAP1: green, (biallelic; Neurodevelopmental disorder with dysmorphic features, spasticity, and brain abnormalities, MIM# 615802) PMID:24482476 PMID:24784135
- NUBPL: green, (biallelic; Mitochondrial complex I deficiency, nuclear type 21, MIM#618242) PMID:20818383 PMID:32518176
- TNNT1: green, (biallelic; Nemaline myopathy 5A, autosomal recessive, severe infantile, MIM# 605355; Nemaline myopathy 5B, autosomal recessive, childhood-onset, MIM# 620386) PMID:26296490 PMID:31604653
- XPNPEP3: green, (biallelic; Nephronophthisis-like nephropathy 1, 613159 (3))
- CLCN2 (chloride voltage-gated channel 2): green, (biallelic; Leukoencephalopathy with ataxia MIM#615651; leukoencephalopathy with mild cerebellar ataxia and white matter oedema MONDO:0014292) PMID:23707145 PMID:38173802
- NDUFS8: green, (biallelic; Mitochondrial complex I deficiency, nuclear type 2 (MIM#618222)) PMID:23430795 PMID:36101822
- KATNB1: green, (biallelic; Lissencephaly 6, with microcephaly, MIM#616212) PMID:25521378 PMID:25521379
- RRM2B: green, (biallelic; Mitochondrial DNA depletion syndrome 8A (encephalomyopathic type with renal tubulopathy) MIM#612075; Mitochondrial DNA depletion syndrome 8B (MNGIE type) MIM#61)
- SLC35A3: green, (biallelic; Arthrogryposis, impaired intellectual development, and seizures MIM#615553) PMID:28777481 PMID:28328131
- COL17A1: green, (biallelic; Epidermolysis bullosa, junctional 4, intermediate, MIM# 619787) PMID:20301304 PMID:21357940
- DNAI2 (dynein axonemal intermediate chain 2): green, (biallelic; Ciliary dyskinesia, primary, 9, with or without situs inversus, MIM#612444) PMID:18950741
- TPRKB: green, (biallelic; Galloway-Mowat syndrome 5, MIM# 617731) PMID:30053862 PMID:28805828
- PIBF1: green, (biallelic; Joubert syndrome 33 (MIM#617767)) PMID:29695797 PMID:33004012
- ADSL: green, (biallelic; Adenylosuccinase deficiency, 103050 (3)) PMID:1302001
- PLAA: green, (biallelic; Neurodevelopmental disorder with progressive microcephaly, spasticity, and brain anomalies,MIM#617527) PMID:28007986 PMID:28413018
- NDUFA11: red, (biallelic; Mitochondrial complex I deficiency, nuclear type 14, MIM#618236) PMID:18306244 PMID:31074871
- NDUFV1 (NADH:ubiquinone oxidoreductase core subunit V1): green, (biallelic; Mitochondrial complex I deficiency, nuclear type 4 MIM#618225) PMID:34807224
- MRAP: green, (biallelic; Glucocorticoid deficiency 2, MIM #607398) PMID:15654338 PMID:34271604
- STXBP2: green, (biallelic; Haemophagocytic lymphohistiocytosis, familial, 5, with or without microvillus inclusion disease MIM#613101) PMID:19804848 PMID:22451424
- SPINT2: green, (biallelic; Diarrhoea 3, secretory sodium, congenital, syndromic, MIM#270420) PMID:30445423 PMID:19185281
- PET100 (PET100 cytochrome c oxidase chaperone): green, (biallelic; Mitochondrial complex IV deficiency, nuclear type 12, MIM# 619055)
- CFI: green, (biallelic; Complement factor I deficiency, MIM#610984) PMID:28942469
- NHEJ1 (non-homologous end joining factor 1): green, (biallelic; Severe combined immunodeficiency with microcephaly, growth retardation, and sensitivity to ionizing radiation, MIM#611291) PMID:16439204 PMID:16439205
- COG5: green, (biallelic; Congenital disorder of glycosylation, type IIi, MIM# 613612) PMID:32174980 PMID:31572517
- RAD50: green, (biallelic; Nijmegen breakage syndrome-like disorder, MIM# 613078) PMID:19409520 PMID:32212377
- NDE1 (nudE neurodevelopment protein 1): green, (biallelic; Lissencephaly 4 (with microcephaly), MIM#614019) PMID:30637988 PMID:21529751
- IL10RB: green, (biallelic; Inflammatory bowel disease 25, early onset, #MIM612657) PMID:22549091 PMID:19890111
- MERTK: green, (biallelic; Retinitis pigmentosa 38, MIM#613862) PMID:11062461 PMID:17301963
- TWNK: green, (biallelic; Mitochondrial DNA depletion syndrome 7 (hepatocerebral type), MIM#271245; Perrault syndrome 5, MIM#616138) PMID:31852434 PMID:35035228
- HADH: green, (biallelic; 3-hydroxyacyl-CoA dehydrogenase deficiency MIM#231530) PMID:1835339 PMID:10347277
- QDPR: green, (biallelic; Hyperphenylalaninemia, BH4-deficient, C, MIM# 261630) PMID:11153907
- GAN: green, (biallelic; Giant axonal neuropathy-1, 256850 (3)) PMID:30532362 PMID:11062483
- LOXHD1: red, (biallelic; Deafness, autosomal recessive 77	(MIM#613079)) PMID:31547530
- CEP41: green, (biallelic; Joubert syndrome 15, MIM# 614464) PMID:22246503 PMID:36580738
- DARS2: green, (biallelic; Leukoencephalopathy with brain stem and spinal cord involvement and lactate elevation, 611105 (3)) PMID:35820270
- RTN4IP1: green, (biallelic; Optic atrophy 10 with or without ataxia, impaired intellectual development and seizures MIM#616732)
- PRX: green, (biallelic; Charcot-Marie-Tooth disease, type 4F, MIM# 614895; Dejerine-Sottas disease, MIM# 145900) PMID:11133365 PMID:11157804
- B9D1: green, (biallelic; Ciliopathy, MONDO:0005308, B9D1-related) PMID:21493627 PMID:24886560
- ABCC8: green, (biallelic; Diabetes mellitus, permanent neonatal 3, with or without neurologic features MIM#618857; Hyperinsulinemic hypoglycemia, familial, 1 MIM#256450) PMID:17919176 PMID:1950816
- IL12RB1: green, (biallelic; Immunodeficiency 30, MIM#614891) PMID:9603733 PMID:9603732
- OPA1: green, (biallelic; Behr syndrome, MIM#210000) PMID:25012220
- TRAPPC6B: green, (biallelic; Neurodevelopmental disorder with microcephaly, epilepsy, and brain atrophy, MIM# 617862) PMID:28397838 PMID:28626029
- LAMA1: green, (biallelic; Poretti-Boltshauser syndrome, MIM #615960) PMID:24013853 PMID:25105227
- PGM1: green, (biallelic; Congenital disorder of glycosylation, type It, 614921 (3)) PMID:24499211 PMID:33342467
- DNMT3B: green, (biallelic; Immunodeficiency-centromeric instability-facial anomalies syndrome 1, 242860 (3))
- RTTN (rotatin): green, (biallelic; Microcephaly, short stature, and polymicrogyria with seizures MIM#614833) PMID:30879067 PMID:30121372
- NTNG2: green, (biallelic; Neurodevelopmental disorder with behavioral abnormalities, absent speech, and hypotonia, MIM# 618718) PMID:31692205 PMID:31668703
- USH2A: green, (biallelic; Usher syndrome, type 2A, MIM#276901) PMID:20507924 PMID:9624053
- SLC12A1: green, (biallelic; Bartter syndrome, type 1, MIM#601678) PMID:8640224 PMID:9355073
- GNPAT: green, (biallelic; Rhizomelic chondrodysplasia punctata, type 2 (MIM# 22276)5)) PMID:9536089 PMID:11152660
- AIMP1: green, (biallelic; Leukodystrophy, hypomyelinating, 3, 260600 (3)) PMID:21092922 PMID:24958424
- LMBR1: green, (biallelic; Acheiropody, MIM #200500) PMID:11090342 PMID:10780921
- SPG11: green, (biallelic; Hereditary spastic paraplegia 11 MONDO:0011445) PMID:33581793
- SYN1: green, (x-linked; Epilepsy, X-linked 1, with variable learning disabilities and behavior disorders, MIM#300491; Intellectual developmental disorder, X-linked 50, MIM#300115) PMID:14985377 PMID:21441247
- SAMHD1: green, (biallelic; Aicardi-Goutieres syndrome 5, MIM# 612952)
- TUBA8: red, (biallelic; Polymicrogyria with optic nerve hypoplasia MONDO:0013172) PMID:34704371
- CSTB: amber, (biallelic; Epilepsy, progressive myoclonic 1A (Unverricht and Lundborg), 254800 (3)) PMID:27582036 PMID:9012407
- RFT1 (RFT1 glycolipid translocator homolog): green, (biallelic; Congenital disorder of glycosylation, type In, MIM# 612015) PMID:18313027 PMID:19701946
- TYRP1: green, (biallelic; Albinism, oculocutaneous, type III, 203290 (3)) PMID:9345097 PMID:25093188
- GDAP1: green, (biallelic; Charcot-Marie-Tooth disease, axonal, type 2K, MIM #607831; Charcot-Marie-Tooth disease, axonal, with vocal cord paresis, MIM #607706) PMID:20301711 PMID:16172208
- CYP27A1: green, (biallelic; Cerebrotendinous xanthomatosis, 213700 (3)) PMID:37508912 PMID:36619921
- AP4S1: green, (biallelic; Spastic paraplegia 52, autosomal recessive, 614067 (3))
- TRIM37: green, (biallelic; Mulibrey nanism MIM#253250) PMID:10888877 PMID:25470042
- WARS2: green, (biallelic; Neurodevelopmental disorder, mitochondrial, with abnormal movements and lactic acidosis, with or without seizures MIM#617710; Parkinsonism-dystonia 3, childhood) PMID:37107582 PMID:37824696
- PUS7: green, (biallelic; OMIM #618342; Intellectual developmental disorder with abnormal behavior, microcephaly, and short stature) PMID:30526862 PMID:31583274
- LGI4: green, (biallelic; Arthrogryposis multiplex congenita, neurogenic, with myelin defect, 617468 (3), Autosomal recessive) PMID:28318499 PMID:16341215
- AIFM1: green, (x-linked; Combined oxidative phosphorylation deficiency 6, MIM#300816)
- ETFB: green, (biallelic; Glutaric acidaemia IIB, MIM# 231680) PMID:7912128 PMID:12815589
- INVS: green, (biallelic; Nephronophthisis 2, infantile, (MIM#602088))
- CLN5 (CLN5 lysosomal BMP synthase): green, (biallelic; Ceroid lipofuscinosis, neuronal, 5, MIM# 256731; MONDO:0009745)
- CHST3: green, (biallelic; Spondyloepiphyseal dysplasia with congenital joint dislocations, 143095 (3)) PMID:18513679
- NNT: green, (biallelic; Glucocorticoid deficiency 4, with or without mineralocorticoid deficiency MIM#614736; MONDO:0013874) PMID:37352919 PMID:26548497
- ALDH18A1: green, (biallelic; Cutis laxa, autosomal recessive, type IIIA (MIM#219150); Spastic paraplegia 9B, autosomal recessive (MIM#616586)) PMID:24913064 PMID:18478038
- PCDH19: green, (x-linked; Developmental and epileptic encephalopathy 9 (MIM#300088)) PMID:30287595 PMID:18469813
- TDRD7: green, (biallelic; Cataract 36 MIM#613887) PMID:21436445 PMID:28418495
- GPR179: green, (biallelic; GPR179-related retinopathy (MONDO:0800396)) PMID:22325361 PMID:22325362
- L1CAM: green, (x-linked; MASA syndrome, MIM#303350; Hydrocephalus, congenital, X-linked, MIM#307000) PMID:11438988 PMID:7920660
- POMT1: green, (biallelic; Myopathy caused by variation in POMT1 MONDO:0700070) PMID:15792865 PMID:22549409
- UNC80: green, (biallelic; Hypotonia, infantile, with psychomotor retardation and characteristic facies 2, 616801 (3), Autosomal recessive) PMID:26708753 PMID:26708751
- XPA: green, (biallelic; Xeroderma pigmentosum, group A , MIM#278700)
- KCNJ1: green, (biallelic; Bartter syndrome, type 2, MIM#241200)
- MSTO1: green, (biallelic; Myopathy, mitochondrial, and ataxia, MIM#617675) PMID:28554942 PMID:28544275
- ZNHIT3: green, (biallelic; PEHO syndrome MIM#260565) PMID:39252897
- CPAP: green, (biallelic; Microcephaly 6, primary MIM#608393; Seckel syndrome 4 MIM#613676) PMID:36334884
- DNAAF1: green, (biallelic; Ciliary dyskinesia, primary, 13, MIM# 613193) PMID:19944400 PMID:19944405
- WFS1: green, (biallelic; Wolfram syndrome 1 MIM#222300) PMID:20301750 PMID:33946243
- BBS4: green, (biallelic; Bardet-Biedl syndrome 4, MIM#615982)
- SEPSECS: green, (biallelic; Pontocerebellar hypoplasia type 2D, MIM# 613811) PMID:12920088 PMID:29464431
- SLC39A14: green, (biallelic; Hypermanganesaemia with dystonia 2, MIM# 617013) PMID:27431290 PMID:29498153
- ATP6V0A2: green, (biallelic; Cutis laxa, autosomal recessive, type IIA, 219200 (3)) PMID:19401719 PMID:22773132
- TMEM70: green, (biallelic; Mitochondrial disease MONDO:0044970) PMID:18953340 PMID:21147908
- XRCC4: green, (biallelic; Short stature, microcephaly, and endocrine dysfunction MIM#616541) PMID:24389050 PMID:25728776
- MECP2: green, (x-linked; Encephalopathy, neonatal severe MIM#300673; Intellectual developmental disorder, X-linked syndromic 13 MIM#300055) PMID:11402105 PMID:10577905
- HEXB: green, (biallelic; Sandhoff disease, infantile, juvenile, and adult forms, MIM#268800) PMID:35711818
- KLHL40: green, (biallelic; Nemaline myopathy 8, autosomal recessive MIM#615348) PMID:23746549 PMID:24960163
- EARS2: green, (biallelic; Combined oxidative phosphorylation deficiency 12 MIM#614924) PMID:39173847
- NMNAT1: green, (biallelic; Leber congenital amaurosis 9, MIM#608553) PMID:32533184 PMID:33668384
- PEX26: green, (biallelic; Peroxisome biogenesis disorder 7A (Zellweger) - MIM#614872, MONDO:0013938; Peroxisome biogenesis disorder 7B - MIM#614873, MONDO:0013939) PMID:12717447 PMID:15858711
- MVK: green, (biallelic; Mevalonic aciduria, MIM#610377; Hyper-IgD syndrome, MIM#260920) PMID:27012807 PMID:16722536
- PDHB: green, (biallelic; Pyruvate dehydrogenase E1-beta deficiency, MIM#614111) PMID:15138885 PMID:18164639
- TP53RK: green, (biallelic; Galloway-Mowat syndrome 4, MIM# 617730) PMID:30053862 PMID:28805828
- TSHB: green, (biallelic; Hypothryoidism, congenital, nongoitrous 4, 275100 (3)) PMID:31384098
- PROP1: green, (biallelic; Pituitary hormone deficiency, combined, 2, MIM#262600)
- SEC23B: green, (biallelic; Dyserythropoietic anaemia, congenital, type II MIM#224100) PMID:19561605 PMID:19621418
- TBCD: green, (biallelic; Encephalopathy, progressive, early-onset, with brain atrophy and thin corpus callosum, MIM#617193) PMID:27666374 PMID:27666370
- NR2E3: red, (both monoallelic and biallelic; Enhanced S-cone syndrome (MIM#268100); Retinitis pigmentosa 37 (MIM#611131)) PMID:32679203 PMID:33138239
- RS1: red, (x-linked; Retinoschisis (MIM#312700)) PMID:15932525 PMID:23453514
- TMEM237: green, (biallelic; Joubert syndrome 14, MIM#614424) PMID:22152675 PMID:22152675
- PIGG: green, (biallelic; Neurodevelopmental disorder with or without hypotonia, seizures, and cerebellar atrophy	MIM#616917) PMID:26996948
- MPI: green, (biallelic; Congenital disorder of glycosylation, type Ib, MIM# 602579) PMID:32266963 PMID:19101627
- NCF2: green, (biallelic; Chronic granulomatous disease 2, autosomal recessive, MIM# 233710) PMID:27178966 PMID:7795241
- FLNB: green, (biallelic; Spondylocarpotarsal synostosis syndrome, 272460 (3)) PMID:29566257 PMID:22190451
- ALMS1: green, (biallelic; Alstrom syndrome, MIM# 203800)
- FANCA: green, (biallelic; Fanconi anemia, complementation group A, 227650 (3))
- ASPM: green, (biallelic; Microcephaly 5, primary, autosomal recessive (MIM#608716)) PMID:18452193 PMID:19332161
- SEC23A: red, (biallelic; Craniolenticulosutural dysplasia (MIM# 607812)) PMID:16980979 PMID:21039434
- HK1: green, (biallelic; Hemolytic anemia due to hexokinase deficiency MIM#235700; Neuropathy, hereditary motor and sensory, Russe type, MIM#605285) PMID:33361148 PMID:12393545
- RNASEH2C: green, (biallelic; Aicardi-Goutieres syndrome 3, 610329 (3)) PMID:32877590 PMID:20301648
- EVC: green, (biallelic; Ellis-van Creveld syndrome, 225500 (3)) PMID:23220543
- CNGA3: amber, (biallelic; Achromatopsia-2, 216900 (3)) PMID:11536077 PMID:35332618
- PNKP: green, (biallelic; Charcot-Marie-Tooth disease, type 2B2  MIM#605589; Ataxia-oculomotor apraxia 4 MIM#616267) PMID:31436889 PMID:31707899
- GATM: green, (biallelic; Cerebral creatine deficiency syndrome 3, 612718 (3)) PMID:11555793 PMID:27604308
- KIAA0586: green, (biallelic; Short-rib thoracic dysplasia 14 with polydactyly (MIM#616546); Joubert syndrome 23 (MIM#616490)) PMID:26386044 PMID:28125082
- NDUFAF5: green, (biallelic; Mitochondrial complex I deficiency, nuclear type 16 MIM#618238)
- LTBP3 (latent transforming growth factor beta binding protein 3): green, (biallelic; Dental anomalies and short stature, MIM #601216) PMID:38192829 PMID:19344874
- B3GLCT: green, (biallelic; Peters-plus syndrome, MIM# 261540) PMID:23161355 PMID:18798333
- GLYCTK: green, (biallelic; D-glyceric aciduria, MIM#220120) PMID:20949620 PMID:31837836
- ERCC8: green, (biallelic; Cockayne syndrome, type A, MIM#216400)
- EIF2B4: green, (biallelic; Leukoencephaly with vanishing white matter, 603896 (3)) PMID:11835386 PMID:12707859
- PPT1: green, (biallelic; Ceroid lipofuscinosis, neuronal, 1, MIM# 256730) PMID:7637805 PMID:9425237
- TAT: green, (biallelic; Tyrosinemia, type II	(MIM#276600)) PMID:16574453
- PCYT1A: green, (biallelic; Spondylometaphyseal dysplasia with cone-rod dystrophy MIM#608940) PMID:28272537 PMID:24387990
- FTO: green, (biallelic; Growth retardation, developmental delay, facial dysmorphism MIM#612938) PMID:19234441 PMID:19559399
- POLE (DNA polymerase epsilon, catalytic subunit): green, (biallelic; IMAGE-I syndrome	MIM#618336; FILS syndrome	MIM#615139) PMID:30503519 PMID:23230001
- SKIC3: green, (biallelic; Trichohepatoenteric syndrome 1 MIM#222470) PMID:20176027 PMID:17318842
- UBR1: green, (biallelic; Johanson-Blizzard syndrome MIM#243800) PMID:24599544 PMID:18553553
- USB1: green, (biallelic; Poikiloderma with neutropenia MIM#604173) PMID:29072891
- FIG4: green, (biallelic; Yunis-Varon syndrome, MIM#216340) PMID:30740813 PMID:23623387
- COLEC11: green, (biallelic; 3MC syndrome 2, MIM# 265050; MONDO:0009927) PMID:21258343 PMID:26789649
- NPHP3: green, (biallelic; Renal-hepatic-pancreatic dysplasia 1 MIM#208540; Meckel syndrome 7 MIM#267010)
- IL1RN: green, (biallelic; Interleukin 1 receptor antagonist deficiency, MIM# 612852; Chronic recurrent multifocal osteomyelitis 2, with periostitis and pustulosis, MIM# 61285)
- SRD5A3: green, (biallelic; Congenital disorder of glycosylation, type Iq MIM#612379; Kahrizi syndrome#612713) PMID:32424323 PMID:20301507
- DHODH: green, (biallelic; Miller syndrome, 263750 (3)) PMID:19915526 PMID:20220176
- LARP7: green, (biallelic; Alazami syndrome MIM#615071) PMID:22865833 PMID:21937992
- SMS: green, (x-linked; Intellectual developmental disorder, X-linked syndromic, Snyder-Robinson type MIM#309583) PMID:30237987 PMID:34177437
- ORC6: green, (biallelic; Meier-Gorlin syndrome 3 MIM#613803) PMID:21358632 PMID:22333897
- DPAGT1: green, (biallelic; Congenital disorder of glycosylation, type Ij, MIM# 608093; DPAGT1-CDG MONDO:0011964) PMID:12872255 PMID:22304930
- ACADVL: green, (biallelic; VLCAD deficiency, 201475 (3))
- VRK1: green, (biallelic; Pontocerebellar hypoplasia type 1A, MIM# 607596, MONDO:0011866; Neuronopathy, distal hereditary motor, autosomal recessive 10, MIM# 620542) PMID:38554151 PMID:19646678
- POLR3B: green, (biallelic; Leukodystrophy, hypomyelinating, 8, with or without oligodontia and/or hypogonadotropic hypogonadism, 614381 (3)) PMID:27512013 PMID:23355746
- RYR1: green, (biallelic; Neuromuscular disease, congenital, with uniform type 1 fiber, MIM# 117000; Central core disease, MIM# 117000)
- AGPS: green, (biallelic; Rhizomelic chondrodysplasia punctata, type 3, MIM# 600121) PMID:9553082 PMID:8611652
- NDUFS1: green, (biallelic; Mitochondrial complex I deficiency, nuclear type 5, MIM#618226) PMID:24952175 PMID:20797884
- NANS: green, (biallelic; Spondyloepimetaphyseal dysplasia, Camera-Genevieve type (MIM#610442)) PMID:8152878 PMID:15726110
- POMGNT2: green, (biallelic; Muscular dystrophy-dystroglycanopathy (congenital with brain and eye anomalies), type A, 8, 618135; Muscular dystrophy-dystroglycanopathy (limb-girdle) type C, ) PMID:34301702
- CLN8 (CLN8 transmembrane ER and ERGIC protein): green, (biallelic; Ceroid lipofuscinosis, neuronal, 8, 600143 (3))
- TBC1D23: green, (biallelic; Pontocerebellar hypoplasia, type 11, MIM#617695) PMID:28823707 PMID:28823706
- LBR: green, (biallelic; Greenberg skeletal dysplasia MIM#215140; Regressive Spondylometaphyseal Dysplasia MIM#618019)) PMID:12618959 PMID:27604308
- CARD11: green, (biallelic; Immunodeficiency 11, 615206 (3)) PMID:23561803
- EOGT: green, (biallelic; Adams-Oliver syndrome 4, MIM#615297) PMID:31368252 PMID:23522784
- B3GALT6: green, (biallelic; Al-Gazali syndrome, MIM# 609465; Ehlers-Danlos syndrome, spondylodysplastic type, 2, MIM# 615349)
- CFP (complement factor properdin): green, (x-linked; Properdin deficiency, X-linked, 312060 (3)) PMID:22229731 PMID:10909851
- HPS5: green, (biallelic; Hermansky-Pudlak syndrome 5, 614074 (3))
- GUCY2C (guanylate cyclase 2C): green, (biallelic; Meconium ileus, 614665 (3)) PMID:22521417 PMID:33883099
- FAM161A: red, (biallelic; Retinitis pigmentosa 28, MIM #606068)
- NHLRC1: green, (biallelic; Myoclonic epilepsy of Lafora 2, MIM# 620681) PMID:21505799 PMID:12958597
- AGXT: green, (biallelic; Hyperoxaluria, primary, type 1, 259900 (3)) PMID:2039493 PMID:19479957
- ODAD1: green, (biallelic; Ciliary dyskinesia, primary, 20, 615067 (3)) PMID:23261303 PMID:23261302
- NDUFA10: green, (biallelic; Mitochondrial complex I deficiency, nuclear type 22, MIM#618243) PMID:21150889 PMID:26741492
- CABP4: green, (biallelic; Cone-rod synaptic disorder, congenital nonprogressive, 610427 (3)) PMID:16960802 PMID:19074807
- MYO5B: green, (biallelic; Cholestasis, progressive familial intrahepatic, 10, MIM#619868; Diarrhea 2, with microvillus atrophy, with or without cholestasis, MIM#251850) PMID:30564347 PMID:29266534
- WNT10A: red, (both monoallelic and biallelic (but biallelic mutations cause a more severe disease form); Odontoonychodermal dysplasia 257980 AR; Schopf-Schulz-Passarge syndrome 224750 AR) PMID:19559398 PMID:30426266
